ICE2 (Homo sapiens): relations recorded in curated interaction databases

ICE2 interacts with ACTA2 (BioGRID) [PMID 26186194]; AP2B1 (BioGRID) [PMID 34079125]; BPIFA1 (IntAct/BioGRID) [PMID 26186194, 28514442, 33961781]; CCDC6 (BioGRID) [PMID 26496610]; CCT6B (BioGRID) [PMID 26186194]; CREB1 (BioGRID) [PMID 33961781]; CTSG (IntAct/BioGRID) [PMID 26186194, 28514442, 33961781]; DIS3 (BioGRID) [PMID 33961781]; DMBT1 (IntAct/BioGRID) [PMID 26186194, 28514442, 33961781]; DSN1 (IntAct/BioGRID) [PMID 26496610]; DYRK1A (BioGRID) [PMID 30773093]; DYRK1B (IntAct/BioGRID) [PMID 23602568]; EAF1 (IntAct/BioGRID) [PMID 21729782, 26186194, 28514442, 33961781]; ELAVL1 (BioGRID) [PMID 19322201]; ELL (IntAct/BioGRID) [PMID 21729782, 22195968]; ELL2 (IntAct) [PMID 22195968]; ELL3 (IntAct/BioGRID) [PMID 22195968, 26186194, 28514442, 33961781]; EMG1 (BioGRID) [PMID 33961781]; FGFR1OP2 (IntAct/BioGRID) [PMID 26496610]; HARS2 (BioGRID) [PMID 33961781]; HP (IntAct/BioGRID) [PMID 26186194, 28514442, 33961781]; ICE1 (IntAct/BioGRID) [PMID 21729782, 22195968]; IDH3G (BioGRID) [PMID 33961781]; IGHA1 (IntAct) [PMID 28514442]; IGHG2 (IntAct) [PMID 28514442].
ICE2 interacts with IGKC (IntAct) [PMID 28514442]; IL17RA (IntAct/BioGRID) [PMID 28514442]; INTS14 (IntAct/BioGRID) [PMID 26496610]; JCHAIN (IntAct/BioGRID) [PMID 28514442, 33961781]; LARP4B (BioGRID) [PMID 33961781]; LARP7 (BioGRID) [PMID 33961781]; LETM1 (BioGRID) [PMID 33961781]; LTF (IntAct/BioGRID) [PMID 26186194, 28514442, 33961781]; MED26 (IntAct/BioGRID) [PMID 21729782]; MPO (IntAct/BioGRID) [PMID 26186194, 28514442, 33961781]; MUC5B (IntAct/BioGRID) [PMID 26186194, 28514442, 33961781]; NCBP2 (BioGRID) [PMID 29395067]; OFD1 (IntAct/BioGRID) [PMID 26496610]; PCM1 (BioGRID) [PMID 26496610]; PIGR (IntAct/BioGRID) [PMID 26186194, 28514442, 33961781]; PIPSL (BioGRID) [PMID 33961781]; PML (BioGRID) [PMID 34795231]; PPIA (BioGRID) [PMID 26186194, 28514442, 33961781]; PPP2R5A (BioGRID) [PMID 26186194]; PPP2R5B (BioGRID) [PMID 26186194, 28514442]; PRPF40A (BioGRID) [PMID 33961781]; PRPS2 (BioGRID) [PMID 33961781]; PSMD10 (BioGRID) [PMID 26186194, 28514442]; PSMD14 (BioGRID) [PMID 30745168]; RAB1A (BioGRID) [PMID 26186194].
ICE2 interacts with RAP1B (BioGRID) [PMID 33961781]; RBM42 (BioGRID) [PMID 33961781]; RECQL4 (BioGRID) [PMID 29229926]; RET (IntAct/BioGRID) [PMID 26496610]; RPRD1A (BioGRID) [PMID 33961781]; SERPINA1 (IntAct/BioGRID) [PMID 26186194, 28514442, 33961781]; SIKE1 (IntAct/BioGRID) [PMID 26496610]; SNRPA1 (IntAct/BioGRID) [PMID 26186194, 28514442, 33961781]; SNRPB2 (BioGRID) [PMID 33961781]; SORT1 (IntAct/BioGRID) [PMID 26496610]; STAU1 (BioGRID) [PMID 36232890]; STX7 (BioGRID) [PMID 33961781]; SYNCRIP (IntAct/BioGRID) [PMID 26496610]; TBP (BioGRID) [PMID 21729782]; TIPARP (BioGRID) [PMID 35439318]; VAMP3 (BioGRID) [PMID 33961781]; VPS33A (BioGRID) [PMID 29778605]; ZG16B (BioGRID) [PMID 26186194]; ZNRD2 (IntAct/BioGRID) [PMID 28514442].
ICE2 is in a complex with ELL (IntAct) [PMID 14681455, 23932780, 25575120, 32102997]; ELL2 (IntAct) [PMID 14681455, 23932780, 25575120, 32102997]; ELL3 (IntAct) [PMID 14681455, 23932780, 25575120, 32102997]; ICE1 (IntAct) [PMID 14681455, 23932780, 25575120, 32102997]; ZC3H8 (IntAct) [PMID 14681455, 23932780, 25575120, 32102997].